GO term: sphingolipid C4-monooxygenase activity
Species: Caenorhabditis elegans
Database: Gene Ontology annotations
Description: Catalysis of the reaction: a dihydroceramide + 2 Fe(II)-[cytochrome b5] + 2 H+ + O2 = a phytoceramide + 2 Fe(III)-[cytochrome b5] + H2O.
Identifier: GO:0102772
Parent terms: is a oxidoreductase activity, acting on paired donors, with incorporation or reduction of molecular oxygen, another compound as one donor, and incorporation of one atom of oxygen
Aspect: molecular function
Evidence codes: IEA electronic annotation

Genes annotated directly (2):
- F33D4.4 (Putative sphingolipid delta(4)-desaturase): enables, IEA
- ttm-5 (Putative sphingolipid delta(4)-desaturase/C4-monooxygenase): enables, IEA
